GO term: urate transport
Species: Rattus norvegicus
Database: Gene Ontology annotations
Description: The directed movement of urate into, out of or within a cell, or between cells, by means of some agent such as a transporter or pore.
Identifier: GO:0015747
Synonyms: urate transmembrane transport; uric acid transport
Parent terms: is a nitrogen compound transport
Aspect: biological process
Evidence codes: IBA biological aspect of ancestor; IDA direct assay; IEA electronic annotation; IMP mutant phenotype; ISO sequence orthology; ISS sequence or structural similarity

Genes annotated directly (9):
- Slc22a12 (solute carrier family 22 member 12): acts upstream of or within, ISO | involved in, IDA PMID:21074513; ISS; IEA; ISO
- Abcg2 (ATP binding cassette subfamily G member 2): involved in, IMP PMID:22348008
- Slc29a2 (solute carrier family 29 member 2): involved in, ISS; ISO
- Slc17a3 (solute carrier family 17 member 3): involved in, IBA; IEA; ISO
- Slc2a9 (solute carrier family 2 member 9): involved in, IEA; ISO
- Slc22a13 (solute carrier family 22 member 13): involved in, ISO
- Abcc4 (ATP binding cassette subfamily C member 4): involved in, ISS; ISO
- Umod (uromodulin): acts upstream of or within, ISO
- Slc17a1 (solute carrier family 17 member 1): involved in, ISS; IBA; ISO

Genes annotated directly: involved in, IEA (4):
- Slc29a3 (solute carrier family 29 member 3)
- Slc17a4 (solute carrier family 17, member 4)
- Slc17a2 (solute carrier family 17, member 2)
- Slc23a1 (solute carrier family 23 member 1)

Shown not to apply (1):
- Slc22a13 : involved in, ISO
